negative regulation of cell cycle phase transition
Rattus norvegicus, Gene Ontology annotations

Any process that stops, prevents or reduces the frequency, rate or extent of cell cycle phase transition.

Identifier: GO:1901988
Synonyms: down regulation of cell cycle phase transition; down regulation of cell cycle transition; down-regulation of cell cycle phase transition; down-regulation of cell cycle transition; downregulation of cell cycle phase transition; downregulation of cell cycle transition
Parent terms: is a negative regulation of cell cycle process; is a regulation of cell cycle phase transition
Regulates: negatively regulates cell cycle phase transition
Child terms with annotated genes: cell cycle checkpoint signaling (163); negative regulation of mitotic cell cycle phase transition (165); negative regulation of meiotic cell cycle phase transition (7); negative regulation of metaphase/anaphase transition of cell cycle (28); negative regulation of cell cycle G2/M phase transition (74); negative regulation of cell cycle G1/S phase transition (79)
Aspect: biological process
Evidence codes: IDA direct assay; IEA electronic annotation; ISO sequence orthology

Genes annotated directly (4):
- Apbb3 (amyloid beta precursor protein binding family B member 3): involved in, IDA (occurs in fibroblast; occurs in adrenal medulla chromaffin cell) PMID:12089154; IEA
- Chek1 (checkpoint kinase 1): involved in, IEA
- Apbb1 (amyloid beta precursor protein binding family B member 1): involved in, IEA
- Apbb2 (amyloid beta precursor protein binding family B member 2): involved in, IEA; ISO

Further genes annotated to more specific terms (245):
Abraxas1 Acvr1 Apc Atf2 Atf5 Atm Atr Atrip Aurkb Babam1 Babam2 Bcl2 Birc5 Blm Brca1 Brcc3 Brcc3dc Brd7 Brsk1 Brsk2 Btn2a2 Bub1 Bub1b C1h10orf90 Cacnb4
Ccl2 Ccnd1 Ccng1 Cdc14b Cdc5l Cdc73 Cdk1 Cdk2ap2 Cdk5rap3 Cdkn1a Cdkn1b Cdkn2b Cdkn2d Cdt1 Cenpe Cep63 Chek2 Chfr Chmp4c Clock Clspn Creb3l1 Crlf3 Ctdsp1 Ctdsp2
Ctdspl Dact1 Dcun1d3 Dgkz Dlg1 Dna2 Donson Dot1l Dtl Dtx3l E2f1 E2f7 Eif2ak4 Eme1 Eme2 Ercc6 Etaa1 Ezh2 Fam107a Fancd2 Fbxo31 Fbxo5 Fbxo7 Fhl1 Foxn3
Foxo4 Fzr1 Gigyf2 Gjc2 Gnb1l Gpnmb Gpr132 Gpr15lg Gtpbp4 H2ac1 H2ac10 H2ac12 H2ac18 H2ac20 H2ac21 H2ac23 H2ac25 H2ac4 H2aj H2ax Haspin Hexim2 Hinfp Hist1h2ac Hist1h2af
Hist1h2ah Hist1h2ai hist1h2ail2 Hist1h2al1 Hist1h2an Hist2h2aa2 Hormad1 Hormad2 Hus1 Ier3 Ik Inhba Inip Ints3 Ints7 Jade1 Kank2 Khdc3 Klf4 Klhl22 Kntc1 LOC100910554 LOC120094818 LOC134486336 Lyn
Macroh2a1 Mad1l1 Mad2l1 Map3k20 Mapk14 Mbd4 Mbtps1 Mbtps2 Mdc1 Men1 Miip Mir10a Mir137 Mir15b Mir16-2 Mir193a Mir195 Mir19b1 Mir19b2 Mir26a1 Mir26b Mir29a Mir29b-3 Mir29b1 Mir29b2
Mir30c1 Mir30c2 Mir451a Mir503 Mir503-2 Mir873 Mos Mre11 Mrnip Msh2 Muc1 Mus81 Myo16 Nabp1 Nabp2 Nae1 Nbn Nek11 Nop53 Nsun2 Ovol1 Pabir1 Parp9 Pdik1l Pinx1
Pkmyt1 Plk1 Plk3 Ppp2r3b Prkdc Prmt2 Prpf19 Pten Ptpn11 Rad1 Rad17 Rad21 Rad9a Rad9b Rb1 Rbl1 Rbl2 Rfwd3 Rgcc Rhno1 Rint1 Rpa2 Rps27l Sde2 Setmar
Slc25a16 Slfn9 Sox2 Spdl1 Stk35 Stk38 Susd2 Syf2 Taok1 Taok2 Taok3 Tex14 Ticrr Timeless Tipin Tipinl1 Tiprl Topbp1 Tp53 Tpr Tpra1 Trex1 Triap1 Trim39 Trip13
Tsnax Ttk Ufl1 Uimc1 Usp28 Usp44 Vps4a Wac Wee1 Xpc Zc3h12d Zfp207 Zfp36l1 Zfp36l2 Zfp655 Zfp830 Zfyve19 Zw10 Zwilch Zwint
